Gene list: Astrocytoma_cell
Species: Homo sapiens
Database: Enrichr library Jensen TISSUES
Set type: genes or proteins expressed in a tissue or cell type
Resource: http://tissues.jensenlab.org/

Genes (47):
AIF1 APH1A APRT BCL2L13 C19orf47 CAPN2 CCL2 CD44 CDK15 CLU CNTNAP3B DDX56 DPP9 EEF2K FAHD1 FGF9 GAPDH GLIPR1 HECTD4 HIF1A HNRNPA2B1 HYOU1 IKBKG LRRN2 NBL1
NDUFB9 NLRP11 NUDT6 NXPE3 PATL1 PDCD4 POU5F1B PRKAG1 PRRG1 RNF13 RSPO4 SLC46A1 TMEM102 TNFRSF19 TP53 TRIM29 TRIM47 UBE2F VCAN VCP VEGFC WDR62
